CUX2 (cut like homeobox 2)
Homo sapiens, ChEA3 tissue library, ovary

Content: genes co-expressed with the factor in samples of this tissue

Co-expressed genes (300):
PRDM16, RNF152P1, FBRSL1, MINDY1, MLC1, PRM2, LCNL1, ZBTB48, MIMS3P, PTGER1, DSPP, LHB, RP11-72I18.1, SLC34A3, KLF2P3, LFNG, ACTG1P3, PRM3, POU4F2, RAD23BP2, MUC5B, RPS5P3, GEMIN8P2, RP11-555K2.2, GAB4,
AC017028.1, FSCN2, CRNN, DNMT3L, PEX16, TMC6, LCN8, OR7E103P, LLNLR-304A6.2, PFKL, FLG, MOS, RP11-99E15.3, RP11-146F11.4, LMNTD2, LINGO3, IL25, RP11-206P5.2, PVALEF, SLC7A5P1, ALG12, PRAMEF12, SLC12A7, RFPL2, ACHE,
ANP32CP, SLC26A1, PGAM5P1, CTD-2533K21.3, SOX14, DIP2C-AS1, ZSWIM4, PLCH2, NKX2-2, LRFN5, ALG1L3P, RP11-735A19.2, NXT1P1, PCDHA12, ZNF513, NONOP2, RBBP8NL, COL6A2, SLC9A3P1, CBY3, RUNX3, MTND3P4, EEF1DP1, ZNF317P1, SPHAR,
KB-1592A4.16, PCMTD1P2, LMX1B, ASPG, SUSD2, ESPN, SNX21, RAMP3, TCHH, SLC6A8, SAA3P, PLEKHF1, AC090958.1, RP11-210L7.1, FOXN3P1, TPPP, HSD17B1P1, RP11-60C6.5, ALOX12P2, ANKRD20A11P, TSSK1B, SLC34A1, JAG2, DCP1B, DMRTC2,
ADAMTSL2, LIN28AP1, CRIPAK, ADRA2C, ITGB4, KRTAP5-8, PCMTD1P1, GALNT17, LRFN3, SAPCD2P3, RIPOR3, ALG1L10P, VWCE, RP11-560G2.2, SLITRK2, GPR146, CICP19, MCF2L, ALG1L11P, RP11-603B24.2, CYCSP45, KCNT1, GATD3, MYADML2, AC096582.9,
CICP14, RP11-680G24.4, SH3TC1, PRDM15, SCRN2, SIX5, XXCOS-LUCA11.5, PAICSP5, MSANTD1, NOXA1, TGM7, CLIP3, RP11-278L15.6, UCK1, PPP1R13L, ACVR1B, OVOL3, IFITM5, COL6A1, ZNF628, AMDHD2, RP11-342M1.7, ABHD17AP4, APOA4, CH507-9B2.2,
AQP12B, EXD3, NEU4, BTF3P10, DIPK1C, RHOQP1, FZD10, CACNB1, DTX2P1, AC083899.1, TPO, DDX12P, ATP11A, ZNF341, BRME1, RNF126P1, MPP2, DNAJC5, GPR173, RP11-93O14.1, MGAT3, LBX2, RP11-145A3.4, AC012358.4, ACACB,
PLXNA1, SKA1, BSCL2, AC127070.1, TSPEAR, P2RY2, ZNF568, PLEKHG5, HOXD12, CEL, RCBTB2, IGHMBP2, ULK1, CYP26C1, JUND, CPAMD8, PTPRU, RAMP1, TSSC4, MLNR, RARRES2P5, LRRC71, AKAP6, LMTK1, CACNA2D2,
RPL19P11, MGRN1, RILPL1, TRIM46, RP11-475E11.9, SYNGR1, TNFRSF25, CYP2D8P, SIAE, EFEMP2, HINT3, PALM3, CFAP157, MOB2, CTB-23I7.1, NEURL2, UNC93B3, OXCT2P1, SH2B1, SH2D4B, RFX1, SLC2A6, LRP3, FNDC9, TAS1R1,
AC098831.4, DENND4B, POM121L1P, GTPBP6, DOK7, RTEL1-TNFRSF6B, ZMYND15, METTL13, NPBWR1, ZSCAN25, SLC25A47P1, IL4I1, LRPAP1, H4C14, TMEM61, CD276, UNC5A, ELMO2, EMC10, CCR10, ADAM8, ZDHHC19, UBQLN4, TMEM150B, ZNF771,
SCX, AKT1, RP11-235E17.2, SYCE1, EPS8L1, EIF3FP1, CLDN3, RHBDF1, LAMA5, TMEM175, BMF, TBL2, NR2E1, RP5-966M1.6, AC129778.2, NPBWR2, AVPR2, ZBTB45P2, CTD-2571E19.3, ENTPD2, MANF, MRI1, GCSHP3, CTD-2105E13.6, SRMS,
IDUA, RGL4, PCSK2, CPLANE2, BRF1, PEX10, RP11-435I10.5, FCAR, DGKQ, PDE9A, ARVCF, COL9A3, SELENOO, RP11-346C16.2, OTUB1, TNFRSF14, SLC19A1, CRYBB2, AC012362.3, ENPP7P13, PDZD4, SECTM1, LTC4S, SNED1, ZIC1
